Set: irf9
Organism: Homo sapiens
Source: Harmonizome dataset GeneRIF Biological Term Annotations
Set type: biological term
Association: gene-biological term associations from literature-supported statements describing functions of genes
Measurement: association by literature curation
interferon regulatory factor 9.  (NCBI Entrez Gene Database, 10379)

Genes (13):
- CEBPB (CCAAT enhancer binding protein beta)
- IFIT3 (interferon induced protein with tetratricopeptide repeats 3)
- IL1A (interleukin 1 alpha)
- IFNA1 (interferon alpha 1)
- STAT1 (signal transducer and activator of transcription 1)
- IL6 (interleukin 6)
- STAT2 (signal transducer and activator of transcription 2)
- GBF1 (golgi brefeldin A resistant guanine nucleotide exchange factor 1)
- TP53 (tumor protein p53)
- IRF9 (interferon regulatory factor 9)
- IFNA2 (interferon alpha 2)
- MX1 (MX dynamin like GTPase 1)
- PPIA (peptidylprolyl isomerase A)
